Organism: Xenopus tropicalis
Source: Alliance of Genome Resources disease annotations
Evidence codes: IEA electronic annotation

Associated genes (1):
- gjb2 (gap junction protein beta 2): implicated via orthology, IEA based on GJB6 (Hsa)

Disease: autosomal recessive nonsyndromic deafness 1B
An autosomal recessive nonsyndromic deafness that is characterized by prelingual onset with usually stable hearing loss and has material basis in mutation in the GJB6 gene on chromosome 13q12.
Identifier: DOID:0110476
Synonyms: autosomal recessive deafness 1B; AUTOSOMAL RECESSIVE NONSYNDROMIC HEARING LOSS 1B; DFNB1B
Parent terms: is a autosomal recessive nonsyndromic deafness
